Organism: Homo sapiens
Source: Gene Ontology annotations
Aspect: biological process
Evidence codes: IBA biological aspect of ancestor; IEA electronic annotation

Genes annotated directly (4):
- MFSD12 (major facilitator superfamily domain containing 12): involved in, IEA
- MFSD2A (MFSD2 lysolipid transporter A, lysophospholipid): involved in, IEA
- MFSD2B (MFSD2 lysolipid transporter B, sphingolipid): involved in, IEA
- SLC50A1 (solute carrier family 50 member 1): involved in, IBA

Further genes annotated to more specific terms (52):
- A0ABB0MV19
- ACACB (acetyl-CoA carboxylase beta)
- AQP1 (aquaporin 1 (Colton blood group))
- AQP10 (aquaporin 10)
- AQP11 (aquaporin 11)
- AQP2 (aquaporin 2)
- AQP3 (aquaporin 3 (Gill blood group))
- AQP7 (aquaporin 7)
- AQP7B (aquaporin 7B)
- AQP9 (aquaporin 9)
- DHRS7C (dehydrogenase/reductase 7C)
- HNF1A (HNF1 homeobox A)
- PDZK1IP1 (PDZK1 interacting protein 1)
- PPARD (peroxisome proliferator activated receptor delta)
- PPBP (pro-platelet basic protein)
- RAB4B (RAB4B, member RAS oncogene family)
- SLC17A5 (solute carrier family 17 member 5)
- SLC23A1 (solute carrier family 23 member 1)
- SLC23A2 (solute carrier family 23 member 2)
- SLC26A5 (solute carrier family 26 member 5)
- SLC26A6 (solute carrier family 26 member 6)
- SLC26A7 (solute carrier family 26 member 7)
- SLC27A1 (solute carrier family 27 member 1)
- SLC27A4 (solute carrier family 27 member 4)
- SLC2A1 (solute carrier family 2 member 1)
- SLC2A10 (solute carrier family 2 member 10)
- SLC2A11 (solute carrier family 2 member 11)
- SLC2A12 (solute carrier family 2 member 12)
- SLC2A14 (solute carrier family 2 member 14)
- SLC2A2 (solute carrier family 2 member 2)
- SLC2A3 (solute carrier family 2 member 3)
- SLC2A4 (solute carrier family 2 member 4)
- SLC2A5 (solute carrier family 2 member 5)
- SLC2A6 (solute carrier family 2 member 6)
- SLC2A7 (solute carrier family 2 member 7)
- SLC2A8 (solute carrier family 2 member 8)
- SLC2A9 (solute carrier family 2 member 9)
- SLC45A1 (solute carrier family 45 member 1)
- SLC45A2 (solute carrier family 45 member 2)
- SLC45A3 (solute carrier family 45 member 3)
- SLC45A4 (solute carrier family 45 member 4)
- SLC5A1 (solute carrier family 5 member 1)
- SLC5A10 (solute carrier family 5 member 10)
- SLC5A11 (solute carrier family 5 member 11)
- SLC5A2 (solute carrier family 5 member 2)
- SLC5A3 (solute carrier family 5 member 3)
- SLC5A4 (solute carrier family 5 member 4)
- SLC5A9 (solute carrier family 5 member 9)
- SLC60A2 (solute carrier family 60 member 2)
- TMEM144 (transmembrane protein 144)
- TRARG1 (trafficking regulator of GLUT4 (SLC2A4) 1 (gene/pseudogene))
- ZDHHC7 (zDHHC palmitoyltransferase 7)

GO term: carbohydrate transport
The directed movement of carbohydrate into, out of or within a cell, or between cells, by means of some agent such as a transporter or pore. Carbohydrates are a group of organic compounds based of the general formula Cx(H2O)y.
Identifier: GO:0008643
Parent terms: is a transport
Child terms with annotated genes: oligosaccharide transport (4); carbohydrate transmembrane transport (52)
